# response to external biotic stimulus

Organism: Macaca mulatta
Source: Gene Ontology annotations
Aspect: biological process
Further genes annotated only to more specific terms: 818
Evidence codes: IEA electronic annotation

Any process that results in a change in state or activity of a cell or an organism (in terms of movement, secretion, enzyme production, gene expression, etc.) as a result of an external biotic stimulus, an external stimulus caused by, or produced by living things.

Genes annotated directly (2):
- GRPR (gastrin releasing peptide receptor): involved in, IEA
- GRP (gastrin releasing peptide): involved in, IEA

Identifier: GO:0043207
Parent terms: is a response to external stimulus; is a response to biotic stimulus
Child terms with annotated genes: response to molecule of bacterial origin (158); response to molecule of fungal origin (3); response to other organism (818); detection of external biotic stimulus (19)
